# MP_ABNORMAL_RESPIRATORY_EPITHELIUM_PHYSIOLOGY

Organism: Mus musculus
Source: MSigDB 2026.2.Mm, Mammalian Phenotype Ontology

any functional anomaly of the pseudostratified ciliated epithelium that lines much of the conducting portion of the airway, including part of the nasal cavity and larynx, the trachea, and bronchi

Members (51):
- Dnaaf4 (dynein axonemal assembly factor 4)
- Dcbld2 (discoidin, CUB and LCCL domain containing 2)
- Dnaaf5 (dynein, axonemal assembly factor 5)
- Dnaaf11 (dynein axonemal assembly factor 11)
- Chd7 (chromodomain helicase DNA binding protein 7)
- Ak7 (adenylate kinase 7)
- Slc38a2 (solute carrier family 38, member 2)
- Cftr (CF transmembrane conductance regulator)
- Psen2 (presenilin 2)
- Gas8
- Dnai1 (dynein axonemal intermediate chain 1)
- Spef2 (sperm flagellar 2)
- Dnaaf3 (dynein, axonemal assembly factor 3)
- Daw1 (dynein assembly factor with WDR repeat domains 1)
- Aggf1 (angiogenic factor with G patch and FHA domains 1)
- Ccdc39 (coiled-coil domain containing 39)
- Id1 (inhibitor of DNA binding 1, HLH protein)
- S1pr2 (sphingosine-1-phosphate receptor 2)
- Ttll1 (tubulin tyrosine ligase-like 1)
- Foxf1 (forkhead box F1)
- Nme7 (NME/NM23 family member 7)
- Or2b4 (olfactory receptor family 2 subfamily B member 4)
- Cav1 (caveolin 1, caveolae protein)
- Wfdc2 (WAP four-disulfide core domain 2)
- Cyp2c23 (cytochrome P450, family 2, subfamily c, polypeptide 23)
- Pierce1 (piercer of microtubule wall 1)
- Spag17 (sperm associated antigen 17)
- Gfy (golgi-associated olfactory signaling regulator)
- Dnah11 (dynein, axonemal, heavy chain 11)
- Robo4 (roundabout guidance receptor 4)
- Tekt2 (tektin 2)
- Pald1 (phosphatase domain containing, paladin 1)
- Pcsk5 (proprotein convertase subtilisin/kexin type 5)
- Dnaaf2 (dynein, axonemal assembly factor 2)
- Stard7 (StAR related lipid transfer domain containing 7)
- Magi1 (membrane associated guanylate kinase, WW and PDZ domain containing 1)
- Scnn1g (sodium channel, nonvoltage-gated 1 gamma)
- Ap1b1 (adaptor protein complex AP-1, beta 1 subunit)
- Cfap54 (cilia and flagella associated protein 54)
- Dnah5 (dynein, axonemal, heavy chain 5)
- Drc1 (dynein regulatory complex subunit 1)
- Hydin (HYDIN, axonemal central pair apparatus protein)
- Ciroz (ciliated left-right organizer protein containing ZP-N domains)
- Clxn (calaxin)
- S100a1 (S100 calcium binding protein A1)
- Pecam1 (platelet/endothelial cell adhesion molecule 1)
- Odad3 (outer dynein arm docking complex subunit 3)
- Ropn1l (ropporin 1-like)
- Odad2 (outer dynein arm docking complex subunit 2)
- Dnai2 (dynein axonemal intermediate chain 2)
- Cttn (cortactin)

Exact source: MP:0014200
